oogenesis
Danio rerio, Gene Ontology annotations

The complete process of formation and maturation of an ovum or female gamete from a primordial female germ cell. Examples of this process are found in Mus musculus and Drosophila melanogaster.

Identifier: GO:0048477
Synonyms: ovum development
Parent terms: is a germ cell development; is a female gamete generation
Child terms with annotated genes: oocyte differentiation (29); egg coat formation (7)
Aspect: biological process
Evidence codes: IBA biological aspect of ancestor; IMP mutant phenotype; ISS sequence or structural similarity

Genes annotated directly (8):
- hormad1 (HORMA domain containing 1): involved in, ISS
- mettl3 (methyltransferase like 3): involved in, ISS
- trip13 (thyroid hormone receptor interactor 13): involved in, ISS
- mei4 (meiosis-specific, MEI4 homolog (S. cerevisiae)): involved in, ISS; IBA
- nanos3 (nanos homolog 3): involved in, IBA
- smc1b (structural maintenance of chromosomes 1B): acts upstream of or within, IMP PMID:34434933
- nanos1 (nanos homolog 1): involved in, IBA
- pld6 (phospholipase D family, member 6): involved in, IBA

Further genes annotated to more specific terms (33):
tdrd7b, tdrd6a, buc, lepr, nemp1, igf3, dcaf13, stm, ddx5, ythdf2, zp3c, zp3a.1, lhb, tdrd1, stk31, pum1, zp3.1, paqr7b, zp3.2, zfyve26, zar1, henmt1, tdrd15, vtg2, dctn2,
nemp2, star, tdrd7a, fsta, tdrd5, gsdf, tdrd6b, zp3d.2
